microRNA set: pituitary adenylate cyclase activating polypeptide activity (GO:0016521)
Species: Homo sapiens
Database: miEAA, GO Annotations indirect mature

microRNAs (23):
hsa-miR-106a-3p, hsa-miR-1277-5p, hsa-miR-1284, hsa-miR-1305, hsa-miR-1323, hsa-miR-190a-3p, hsa-miR-1976, hsa-miR-221-5p, hsa-miR-335-3p, hsa-miR-450b-5p, hsa-miR-452-3p, hsa-miR-4695-3p, hsa-miR-4778-3p, hsa-miR-4803, hsa-miR-5011-5p, hsa-miR-548o-3p, hsa-miR-607, hsa-miR-6074, hsa-miR-6083, hsa-miR-6868-5p, hsa-miR-8066, hsa-miR-8073, hsa-miR-885-3p
